Triglyceride catabolism
Homo sapiens, Harmonizome dataset Reactome Pathways 2024

Link: https://reactome.org/PathwayBrowser/#/R-HSA-163560
Set type: pathway
Association: protein-pathway associations from curated pathways
Measurement: association by literature curation

Genes (24):
FABP2 FABP9 GPD2 PRKACG PRKACB FABP6 PPP1CC CAV1 FABP3 PNPLA5 FABP4 FABP1 FABP12 PNPLA4 PPP1CA ABHD5 PLIN3 PRKACA MGLL PPP1CB PLIN1 FABP7 LIPE FABP5
